Amphetamine Abuse
Homo sapiens, DisGeNET, curated associations

UMLS: C0236807
Class: Mental or Behavioral Dysfunction

Associated genes (75):
- DRD2 (dopamine receptor D2): score 0.31; CTD; 3 papers
- ACHE (acetylcholinesterase (Yt blood group)): score 0.30; CTD; 1 papers
- ADORA2A (adenosine A2a receptor): score 0.30; CTD; 1 papers
- AKT1 (AKT serine/threonine kinase 1): score 0.30; CTD; 1 papers
- AOAH (acyloxyacyl hydrolase): score 0.30; CTD; 1 papers
- ARRB2 (arrestin beta 2): score 0.30; CTD; 1 papers
- BDNF (brain derived neurotrophic factor): score 0.30; CTD; 1 papers
- CDH13 (cadherin 13): score 0.30; CTD; 1 papers
- CENPCP1 (centromere protein C pseudogene 1): score 0.30; CTD; 1 papers
- COMT (catechol-O-methyltransferase): score 0.30; CTD; 1 papers
- CYP2D6 (cytochrome P450 family 2 subfamily D member 6 (gene/pseudogene)): score 0.30; CTD; 1 papers
- CD55 (CD55 molecule (Cromer blood group)): score 0.30; CTD; 1 papers
- DRD1 (dopamine receptor D1): score 0.30; CTD; 2 papers
- DRD3 (dopamine receptor D3): score 0.30; CTD; 1 papers
- DRD4 (dopamine receptor D4): score 0.30; CTD; 1 papers
- EPHX1 (epoxide hydrolase 1): score 0.30; CTD; 1 papers
- FHIT (fragile histidine triad diadenosine triphosphatase): score 0.30; CTD; 1 papers
- FOS (Fos proto-oncogene, AP-1 transcription factor subunit): score 0.30; CTD; 1 papers
- GABRG2 (gamma-aminobutyric acid type A receptor subunit gamma2): score 0.30; CTD; 1 papers
- GDNF (glial cell derived neurotrophic factor): score 0.30; CTD; 1 papers
- GRM2 (glutamate metabotropic receptor 2): score 0.30; CTD; 1 papers
- GSTM1 (glutathione S-transferase mu 1): score 0.30; CTD; 1 papers
- GSTP1 (glutathione S-transferase pi 1): score 0.30; CTD; 1 papers
- GSTT1 (glutathione S-transferase theta 1): score 0.30; CTD; 2 papers
- NRG1 (neuregulin 1): score 0.30; CTD; 1 papers
- HTR1B (5-hydroxytryptamine receptor 1B): score 0.30; CTD; 1 papers
- HTR3A (5-hydroxytryptamine receptor 3A): score 0.30; CTD; 1 papers
- HTR6 (5-hydroxytryptamine receptor 6): score 0.30; CTD; 1 papers
- MYO5B (myosin VB): score 0.30; CTD; 1 papers
- NOS1 (nitric oxide synthase 1): score 0.30; CTD; 1 papers
- NPY1R (neuropeptide Y receptor Y1): score 0.30; CTD; 1 papers
- OPRM1 (opioid receptor mu 1): score 0.30; CTD; 1 papers
- SERPINA5 (serpin family A member 5): score 0.30; CTD; 1 papers
- PDE4B (phosphodiesterase 4B): score 0.30; CTD; 1 papers
- PDE4D (phosphodiesterase 4D): score 0.30; CTD; 1 papers
- PDE6C (phosphodiesterase 6C): score 0.30; CTD; 1 papers
- PDYN (prodynorphin): score 0.30; CTD; 1 papers
- PLAT (plasminogen activator, tissue type): score 0.30; CTD; 1 papers
- POU5F1 (POU class 5 homeobox 1): score 0.30; CTD; 1 papers
- PRKG1 (protein kinase cGMP-dependent 1): score 0.30; CTD; 1 papers
- MAP2K5 (mitogen-activated protein kinase kinase 5): score 0.30; CTD; 1 papers
- RELA (RELA proto-oncogene, NF-kB subunit): score 0.30; CTD; 1 papers
- SLC6A3 (solute carrier family 6 member 3): score 0.30; CTD; 1 papers
- SLC6A4 (solute carrier family 6 member 4): score 0.30; CTD; 1 papers
- SLC6A9 (solute carrier family 6 member 9): score 0.30; CTD; 1 papers
- SNCA (synuclein alpha): score 0.30; CTD; 1 papers
- PRDM2 (PR/SET domain 2): score 0.30; CTD; 1 papers
- CUBN (cubilin): score 0.30; CTD; 1 papers
- LARGE1 (LARGE xylosyl- and glucuronyltransferase 1): score 0.30; CTD; 1 papers
- PICK1 (protein interacting with PRKCA 1): score 0.30; CTD; 1 papers
- RAPGEF5 (Rap guanine nucleotide exchange factor 5): score 0.30; CTD; 1 papers
- HS3ST4 (heparan sulfate-glucosamine 3-sulfotransferase 4): score 0.30; CTD; 1 papers
- RALY (RALY heterogeneous nuclear ribonucleoprotein): score 0.30; CTD; 1 papers
- ZNF423 (zinc finger protein 423): score 0.30; CTD; 1 papers
- ASTN2 (astrotactin 2): score 0.30; CTD; 1 papers
- ACSL6 (acyl-CoA synthetase long chain family member 6): score 0.30; CTD; 1 papers
- FKBP15 (FKBP prolyl isomerase family member 15): score 0.30; CTD; 1 papers
- PSD3 (pleckstrin and Sec7 domain containing 3): score 0.30; CTD; 1 papers
- AK5 (adenylate kinase 5): score 0.30; CTD; 1 papers
- RGS17 (regulator of G protein signaling 17): score 0.30; CTD; 1 papers
- PCOLCE2 (procollagen C-endopeptidase enhancer 2): score 0.30; CTD; 1 papers
- CCHCR1 (coiled-coil alpha-helical rod protein 1): score 0.30; CTD; 1 papers
- MTARC2 (mitochondrial amidoxime reducing component 2): score 0.30; CTD; 1 papers
- CSMD1 (CUB and Sushi multiple domains 1): score 0.30; CTD; 1 papers
- SMYD3 (SET and MYND domain containing 3): score 0.30; CTD; 1 papers
- MTARC1 (mitochondrial amidoxime reducing component 1): score 0.30; CTD; 1 papers
- ZNF385D (zinc finger protein 385D): score 0.30; CTD; 1 papers
- TRPM3 (transient receptor potential cation channel subfamily M member 3): score 0.30; CTD; 1 papers
- DCSTAMP (dendrocyte expressed seven transmembrane protein): score 0.30; CTD; 1 papers
- USP48 (ubiquitin specific peptidase 48): score 0.30; CTD; 1 papers
- PROKR2 (prokineticin receptor 2): score 0.30; CTD; 1 papers
- SGCZ (sarcoglycan zeta): score 0.30; CTD; 1 papers
- LINGO2 (leucine rich repeat and Ig domain containing 2): score 0.30; CTD; 1 papers
- COL28A1 (collagen type XXVIII alpha 1 chain): score 0.30; CTD; 1 papers
- SH3RF3 (SH3 domain containing ring finger 3): score 0.30; CTD; 1 papers
